Gene list: CSE4
Species: Saccharomyces cerevisiae
Database: YeastEnrichr library PPI Hubs BioGRID 2018
Set type: interaction partners of the named gene

Genes (325):
ACC1, ACT1, ADH1, ALK1, AME1, ARB1, ARO1, ASC1, ASK1, ATP2, BBC1, BFR2, BLM10, BMH1, BMH2, BMS1, BNI4, BRN1, BTN2, BUD3, CBF2, CBP3, CCR4, CCT2, CCT3,
CCT4, CCT5, CCT6, CCT7, CCT8, CDC19, CDC39, CDC48, CDC5, CDC53, CEX1, CHC1, CHD1, CHL4, CHS5, CKA1, CKA2, CKB1, CKB2, CLU1, COP1, CSE4, CTF19, CTF4, CTR9,
DAM1, DBP2, DCP2, DED1, DEP1, DHH1, DSN1, EDC3, EFR3, EFT1, EFT2, EIS1, ELP2, ELP3, ENO2, FAA4, FAS1, FAS2, FET4, FKS1, FRS2, FUN12, GCN1, GCN20, GFA1,
GIN4, GLC7, GLT1, HAT1, HAT2, HFA1, HHF1, HHF2, HHT1, HHT2, HIF1, HMG1, HPR1, HRK1, HSC82, HSP104, HSP26, HSP42, HSP60, HSP82, HTA1, HTA2, HTB1, HTB2, IKI3,
INO80, IPL1, KAP123, KAP95, KAR2, KRE33, KRE6, KSP1, LEU1, LHS1, MAM33, MCM2, MCM21, MCM4, MCM6, MDJ1, MDV1, MIF2, MPM1, MRC1, MTC1, MTW1, MYO1, MYO2, NAB6,
NAN1, NAP1, NBP2, NCP1, NDC80, NEW1, NIP1, NKP1, NMD5, NNF1, NOG1, NOG2, NOP56, NOP58, NOT3, NPL3, NPL6, NSL1, NUM1, NUP120, NUP133, NUP159, NVJ2, OKP1, OSH2,
PAA1, PAF1, PAT1, PDA1, PDB1, PDC1, PDI1, PEP1, PFK1, PHO81, PHO84, PIL1, PLN1, PMA1, POB3, POL1, POR1, PRE10, PRE4, PRE5, PRE6, PRP9, PRT1, PSE1, PSH1,
PSK1, PTC5, PUP2, PUP3, RCY1, RET1, RFA1, RFC3, RIE1, RPB2, RPB3, RPC40, RPG1, RPN1, RPN2, RPN3, RPN6, RPN7, RPN8, RPO21, RPO31, RPT1, RPT2, RPT3, RPT4,
RPT5, RPT6, RRP5, RSC2, RSC6, RSC8, RTF1, RVB1, RVB2, RXT2, SAC1, SAR1, SCJ1, SCM3, SCP160, SCS2, SEA4, SEC13, SEC21, SEC26, SEC27, SEC28, SEC3, SEC31, SEC63,
SEC7, SIR3, SIS1, SIZ1, SLA1, SLA2, SLX5, SMC3, SMY2, SNF1, SPT16, SPT5, SPT6, SPT7, SRO9, SRP1, SRV2, SSC1, SSE1, SSE2, STE20, STH1, STT4, SXM1, SYP1,
TAF4, TCB1, TCB2, TCB3, TCM62, TCP1, TEF1, TEF2, TEF4, TIF34, TIF35, TIM50, TOP2, TSA1, TUB1, TUB2, TUB3, UBP15, UBP2, UBP3, UBP8, UBR1, URA2, UTP10, UTP9,
VID27, VIP1, VMA1, VMA2, VPS13, VPS5, VPS75, VTC3, VTC5, VTH1, VTH2, XRN1, YAR010C, YBL111C, YBP2, YDJ1, YDR098C-B, YDR210C-D, YDR210W-B, YDR261C-C, YDR261C-D, YDR316W-B, YDR365W-B, YEF3, YER138C,
YER160C, YGR027W-B, YGR038C-B, YGR130C, YGR161C-D, YHB1, YHR214C-B, YIL177C, YJL225C, YJR027W, YJR029W, YME1, YML045W, YML133C, YNL054W-B, YNR065C, YNR066C, YPP1, YPR137C-A, YPR137C-B, YRF1-1, YRF1-3, YRF1-5, YRF1-6, YRF1-7
